preaxial polydactyly
Rattus norvegicus, Rat Genome Database, Mammalian Phenotype annotations

duplication of all or part of the first ray on one or more of the autopods

Identifier: MP:0009743
Parent terms: is a polydactyly

Genes whose perturbation gives this phenotype (1):
- Zbtb16 (zinc finger and BTB domain containing 16): PMID:19191224
